Chanarin-Dorfman syndrome
Homo sapiens, DISEASES (Jensen lab), knowledge channel; confidence from 1 to 5

A lipid storage disease that is characterized by accumulation of triglycerides in the cytoplasm of leukocytes, muscle, liver, fibroblasts, and other tissues.

Identifier: DOID:0050729
Synonyms: ABHD5-RELATED CONDITION; CDS; Chanarin-Dorfman disease; DCS; ichthyosiform erythroderma with leukocyte vacuolation; ichthyotic neutral lipid storage disease
Parent terms: is a autosomal recessive congenital ichthyosis; is a muscular disease; is a lipid storage disease

Genes annotated directly (1):
- ABHD5 (abhydrolase domain containing 5, lysophosphatidic acid acyltransferase): confidence 5, MedlinePlus
